RYBP
Homo sapiens, miEAA, miRTarBase mature

microRNAs (53):
hsa-miR-4251 hsa-miR-548ab hsa-miR-548k hsa-miR-142-5p hsa-miR-27a-3p hsa-miR-548ak hsa-miR-548a-5p hsa-miR-450b-5p hsa-miR-93-5p hsa-miR-548j-5p hsa-miR-548av-5p hsa-miR-548w hsa-miR-151a-3p hsa-miR-548ay-5p hsa-miR-548b-5p hsa-miR-129-5p hsa-miR-507 hsa-miR-548ae-5p hsa-miR-125b-5p hsa-miR-4463 hsa-miR-6857-3p hsa-miR-548bb-5p hsa-miR-548l hsa-miR-548ap-5p hsa-miR-5590-3p
hsa-miR-3161 hsa-miR-411-5p hsa-miR-599 hsa-miR-548i hsa-miR-548y hsa-miR-548d-5p hsa-miR-548aq-5p hsa-miR-548ar-5p hsa-miR-4499 hsa-miR-3680-3p hsa-miR-548o-5p hsa-miR-9-5p hsa-miR-580-3p hsa-miR-4645-3p hsa-miR-4777-3p hsa-miR-548c-5p hsa-miR-559 hsa-miR-557 hsa-miR-4696 hsa-miR-548am-5p hsa-miR-8054 hsa-miR-548ad-5p hsa-miR-548au-5p hsa-miR-548as-5p hsa-miR-4999-3p
hsa-miR-548h-5p hsa-miR-4790-3p hsa-miR-27b-3p
